# ventral midline determination

Organism: Rattus norvegicus
Source: Gene Ontology annotations
Aspect: biological process
Evidence codes: ISO sequence orthology

The regionalization process in which the area where the ventral midline will form is specified.

Genes annotated directly (1):
- Smo (smoothened, frizzled class receptor): involved in, ISO

Identifier: GO:0007371
Parent terms: is a regionalization; part of ventral midline development
